# endocardium

Organism: Danio rerio
Source: ZFIN single-gene phenotypes, by affected structure or process
Aspect: zebrafish anatomy

Layer that lines the lumen of the heart.

Genes whose perturbation gives this phenotype (32):
- apc (APC regulator of WNT signaling pathway): (hyperplastic) apc<hu745/hu745> ZDB-PUB-031014-8
- ccm2 (CCM2 scaffold protein): (proliferative) ccm2<m201/m201>; s843Tg ZDB-PUB-150128-8
- ccm2l (CCM2 like scaffold protein): (dilated) y1Tg + MO1-ccm2l ZDB-PUB-130129-1
- cemip2 (cell migration inducing hyaluronidase 2): (split medially) cemip2<sk38/sk38>; zf528Tg ZDB-PUB-110914-2; (split medially) cemip2<sk38/sk38> ZDB-PUB-110914-2
- ezh2 (enhancer of zeste 2 polycomb repressive complex 2 subunit): (decreased amount) ezh2<hu5670/hu5670> ZDB-PUB-160506-10
- foxc1a (forkhead box C1a): (morphology) s843Tg + MO13-tp53 + MO1-foxc1a + MO3-foxc1a ZDB-PUB-111026-7; (decreased size) s843Tg + MO13-tp53 + MO1-foxc1a + MO3-foxc1a ZDB-PUB-111026-7; (morphology) WT + MO13-tp53 + MO3-foxc1a ZDB-PUB-111026-7; 5 more
- gnptab (N-acetylglucosamine-1-phosphate transferase subunits alpha and beta): (mislocalised) f1Tg/f1Tg + MO2-gnptab ZDB-PUB-201020-13; (mislocalised) gnptab<ga2/ga2> ZDB-PUB-201020-13; (mislocalised) f1Tg/f1Tg + MO1-gnptab ZDB-PUB-201020-13
- itga5 (integrin subunit alpha 5): (decreased amount) itga5<tbfe1/tbfe1> ZDB-PUB-200708-11
- kctd10 (potassium channel tetramerization domain containing 10): (decreased size) kctd10<zf558/zf558>; f1Tg; pku6Tg ZDB-PUB-140318-20; (increased distance myocardium) kctd10<zf558/zf558> ZDB-PUB-140318-20; (decreased size) f1Tg; pku6Tg + MO1-kctd10 ZDB-PUB-140318-20
- kmt2d (lysine methyltransferase 2D): (increased distribution) kmt2d<zy59/zy59>; la116Tg ZDB-PUB-190904-3; (cell population proliferation decreased occurrence) kmt2d<zy59/zy59>; la116Tg ZDB-PUB-190904-3
- krit1 (KRIT1 ankyrin repeat containing): (cell 3-D shape) krit1<ty219c/ty219c>; s843Tg ZDB-PUB-180722-18; (increased distribution) krit1<ty219c/ty219c> ZDB-PUB-180125-6; (cell increased amount) krit1<ty219c/ty219c>; s843Tg ZDB-PUB-190910-1; 2 more
- lamb1a (laminin subunit beta 1a): (mislocalised) lamb1a<sh590/sh590> ZDB-PUB-210928-13; (increased distribution) lamb1a<sh590/sh590> ZDB-PUB-210928-13
- lclat1 (lysocardiolipin acyltransferase 1): (aplastic) WT + MO3-lclat1 ZDB-PUB-080414-6; (aplastic) zf528Tg + MO3-lclat1 ZDB-PUB-080414-6
- npas4l (neuronal PAS domain protein 4 like): (aplastic) npas4l<m378/m378> (AB) ZDB-PUB-970210-24; (absent) npas4l<s5/s5> ZDB-PUB-160220-8; (spatial pattern) npas4l<m378/m378>; ci1Tg/ci1Tg ZDB-PUB-230908-65; 1 more
- npnta (nephronectin a): (far from myocardium) WT + MO2-npnta ZDB-PUB-111011-3
- pdgfra (platelet-derived growth factor receptor, alpha polypeptide): (cardioblast cell midline fusion process quality) pdgfra<smh1300Gt/smh1300Gt> (TU) ZDB-PUB-170209-18
- robo1 (roundabout, axon guidance receptor, homolog 1 (Drosophila)): (mislocalised) s896Tg; twu26Tg + MO1-robo1 ZDB-PUB-110317-47; (cell malformed) s896Tg; twu26Tg + MO1-robo1 ZDB-PUB-110317-47
- robo4 (roundabout, axon guidance receptor, homolog 4 (Drosophila)): (cell malformed) s896Tg; twu26Tg + MO3-robo4 ZDB-PUB-110317-47
- s1pr2 (sphingosine-1-phosphate receptor 2): (unfused from endocardium) s1pr2<m93/m93> ZDB-PUB-170809-11; (mislocalised) is5Tg; ui6Tg + MO1-s1pr2 ZDB-PUB-170809-11
- sema3fb (sema domain, immunoglobulin domain (Ig), short basic domain, secreted, (semaphorin) 3Fb): (decreased distribution) sema3fb<ca305/ca305> ZDB-PUB-220824-7
- slit2 (slit homolog 2 (Drosophila)): (cell malformed) s896Tg; twu26Tg + MO2-slit2 ZDB-PUB-110317-47; (mislocalised) s896Tg; twu26Tg + MO2-slit2 ZDB-PUB-110317-47
- smarce1 (SWI/SNF related BAF chromatin remodeling complex subunit E1): (endothelial cell mislocalised) smarce1<una1/una1> ZDB-PUB-181020-23
- tal1 (T-cell acute lymphocytic leukemia 1): (cell-cell junction mislocalised) zn1Tg + MO5-tal1 + MO6-tal1 ZDB-PUB-131029-15; (cardiac muscle cell differentiation process quality) sd12Tg; y7Tg + MO5-tal1 + MO6-tal1 (AB) ZDB-PUB-131029-15; (aggregated) WT + MO5-tal1 + MO6-tal1 ZDB-PUB-131029-15; 7 more
- tie1 (tyrosine kinase with immunoglobulin-like and EGF-like domains 1): (cell population proliferation decreased occurrence) tie1<bns208/bns208>; s843Tg ZDB-PUB-201002-150; (endothelial cell decreased distance endocardium endothelial cell) tie1<bns208/bns208>; s843Tg ZDB-PUB-201002-150; (endothelial cell shortened) tie1<bns208/bns208>; s843Tg ZDB-PUB-201002-150
- tln1 (talin 1): (separated from myocardium) tln1<f102k/f102k>; f1Tg; la116Tg ZDB-PUB-150828-8; (separated from myocardium) tln1<f102k/f102k>; la116Tg ZDB-PUB-150828-8
- tnni1b (troponin I type 1b (skeletal, slow)): (absent) tnni1b<zf3081/zf3081> ZDB-PUB-180726-6
- tnnt2a (troponin T type 2a (cardiac)): (hypotrophic) s843Tg + MO1-tnnt2a ZDB-PUB-150128-8
- ubiad1 (UbiA prenyltransferase domain containing 1): (collapsed) ubiad1<bns31131/bns31131>; s843Tg ZDB-PUB-130213-4
- vclb (vinculin b): (endothelial cell increased amount) vclb<gd4Gt/gd4Gt> ZDB-PUB-160901-2; (increased amount) vclb<gd4Gt/gd4Gt> ZDB-PUB-160901-2; (cell population proliferation increased occurrence) vclb<gd4Gt/gd4Gt>; y1Tg ZDB-PUB-160901-2
- vegfaa (vascular endothelial growth factor Aa): (endothelial cell accumulation heart anatomical space) vegfaa<zf1090/zf1090>; la116Tg; sd7Tg ZDB-PUB-170224-3; (endothelial cell accumulation heart anatomical space) la116Tg; sd7Tg + MO9-vegfaa ZDB-PUB-170224-3; (mislocalised) s896Tg; twu26Tg + MO3-vegfaa ZDB-PUB-110317-47
- wars2 (tryptophanyl tRNA synthetase 2, mitochondrial): (separated from myocardium) bw18Tg; bw19Tg + MO1-wars2 ZDB-PUB-160709-8
- zfpm1 (zinc finger protein, FOG family member 1): (cell increased amount) zfpm1<nju204/nju204>; s843Tg ZDB-PUB-190107-1

Further genes annotated to more specific terms (30):
- vgll4b (vestigial-like family member 4b)
- mmd (monocyte to macrophage differentiation-associated)
- pkd2 (polycystic kidney disease 2)
- klf2a (KLF transcription factor 2a)
- axin1 (axin 1)
- erp44 (endoplasmic reticulum protein 44)
- ift88 (intraflagellar transport 88 homolog)
- egr3 (early growth response 3)
- birc5a (baculoviral IAP repeat containing 5a)
- gata2a (GATA binding protein 2a)
- has2 (hyaluronan synthase 2)
- adap2 (ArfGAP with dual PH domains 2)
- trpv4 (transient receptor potential cation channel, subfamily V, member 4)
- si:ch73-105b23.6 (si:ch73-105b23.6)
- gata1a (GATA binding protein 1a)
- rbx1 (ring-box 1, E3 ubiquitin protein ligase)
- wtip (WT1 interacting protein)
- wnt9a (wingless-type MMTV integration site family, member 9A)
- med10 (mediator complex subunit 10)
- prss23 (serine protease 23)
- cdh5 (cadherin 5)
- fzd9b (frizzled class receptor 9b)
- med12 (mediator complex subunit 12)
- id4 (inhibitor of DNA binding 4)
- acta1b (actin alpha 1, skeletal muscle b)
- vcana (versican a)
- ppm1kb (protein phosphatase, Mg2+/Mn2+ dependent 1Kb)
- itgb1b (integrin subunit beta 1b)
- actc1a (actin alpha cardiac muscle 1a)
- birc5b (baculoviral IAP repeat containing 5b)

Identifier: ZFA:0001320
Parent terms: is a anatomical entity; is a portion of tissue; part of heart
Child terms with annotated genes: endocardial cushion (14); atrial endocardium (5); ventricular endocardium (7); atrioventricular canal endocardium (20); endocardial ring (6)
